Organism: Homo sapiens
Source: DisGeNET, all sources
Class: Sign or Symptom

Score 0.1 to 0.3 (55):
ACTA2, ACVRL1, FAS, C4A, CFTR, CCR1, COL3A1, CTLA4, DNASE1L3, ELN, ENG, FBN1, FOXE3, GDF2, HLA-B, HLA-DPA1, HLA-DPB1, HLA-DRB1, IL10, IL12A, IL12B, LOX, SMAD3, SMAD4, MAT2A,
MEFV, MYH11, MYLK, PRKG1, PRTN3, SCNN1A, SCNN1B, SCNN1G, STAT4, MLX, TGFB2, TGFB3, TGFBR1, TGFBR2, TLR4, TSC1, TSC2, MFAP5, KLRC4, TRAF3IP2, IL17RA, PTPN22, ERAP1, BTNL2, CLEC7A,
IL17RC, IL17F, IL23R, UBAC2, IL12A-AS1

Score below 0.1, mostly text-mined (12):
BMPR2 ACACA F3 IL4 MMP9 SERPINA1 TNF BMS1 BET1 YAP1 ARPP21 KCNT1

Disease: Hemoptysis
UMLS: C0019079
